Organism: Homo sapiens
Source: miEAA, NPInter mature

microRNAs (1):
- hsa-miR-106a-3p

microRNA set: CTD-2090I13.1
